miR-326 (seed CUCUGGG)
Homo sapiens, TargetScanHuman 8.0

Members: hsa-miR-326 CCUCUGGGCCCUUCCUCCAG; hsa-miR-330-5p UCUCUGGGCCUGUGUCUUAGGC

Method: default predictions from seed matches in 3' UTRs; a lower score predicts stronger repression

Cumulative weighted context++ score -0.4 or lower (67):
AF196779.12, ALOX15B, AQP2, ARPC5L, ATP6V1G2, BHLHE40, BMERB1, CCDC149, CD247, CD8A, CEP85, CLU, CNN1, CPLX2, CTNS, CTRC, DGCR6L, DNAH10OS, DNAJB12, ELK1, EMILIN3, FAM168A, GLOD5, GPD2, HSD11B1,
KCNC1, KCNIP2, KCNK12, KIF17, KLF1, LDOC1, LRRTM1, MAPK4, NKIRAS2, NRGN, NSL1, PALM, PAX8, PPP1R3F, PPP2R5B, PRAF2, PTBP1, RGL3, RTL8A, RTL8B, SEPTIN4, SIRPA, SLC38A7, SMAD6, SPMIP6,
SRPRA, SYS1, SYT9, TIFAB, TNFSF14, TNFSF15, TOMM34, TOMM40L, TOR1AIP2, TSPAN14, UBXN10, UROC1, VTI1A, WDFY1, ZBTB12, ZNF322, ZNF394

Score from -0.4 to -0.2 (164):
VPS39, EFNA3, KCNQ4, FAM221B, SLC23A2, OXSR1, KIAA1328, GDNF, PPP3CB, ZNF286B, HNRNPA2B1, IGLON5, HDIP1, MEST, SAMD14, FUCA1, NKAIN1, CRY2, GPI, NDNF, RAP2A, PABPC1L2A, CSNK1G1, C15orf32, RASSF1,
TNFRSF11A, ZNF641, FAIM2, DDI2, CTC-349C3.1, LASP1, GRIPAP1, FRAS1, PRICKLE2, AMOTL1, CDH22, FGFR1, MEX3C, SLC5A3, ZC2HC1A, BLTP3A, EPHB3, KCNJ5, WSCD1, KLHL21, GLB1L, SLC7A2, IQSEC3, KLHL6, EML2,
H6PD, ID1, HNRNPA1, CASKIN1, VLDLR, ART4, FRA10AC1, PHB2, NCAN, TLN1, HOXC12, FSCN1, SLC27A4, LARP1, DGKG, CUEDC2, P2RY2, ITGB8, RHOBTB2, METAP1, GRPEL2, GOLGA7B, BSDC1, SNRPA, CBFA2T3,
FCRLB, CNTROB, MICAL2, LMNB2, AAMP, RARG, ERBIN, MYO1C, RALGPS2, SMTNL2, TMEM127, VASH1, NGFR, FCGR3A, TSPAN18, CSRNP1, ANKRD13B, XKR7, GAB1, PCNX1, C16orf54, PIP4K2C, PTPN9, NTN1, RASL10B,
OTP, DYNLL1, EMP2, SH3BP4, TCEANC2, SACK1F, BCL2L2, TSLIG3A, RALGAPA1, CHRM1, ALAD, FGF11, EIF1, PARVA, THAP6, RIT1, ZNF772, FGD3, PADI2, ST3GAL3, WDR91, HTR2C, HOMER1, ELFN1, PDE1B,
MAPK1, UPRT, P4HA2, EGR3, KLHL14, CNBP, DRD2, TRABD2B, CXCR5, LRRC20, YBX2, APBA1, CORO2B, PABPC1L2B, PDK2, WARS2, CAPN12, SH2B3, VAMP2, PCBD2, ITGA5, WNT2B, SLC19A2, LINC01565, NKX2-8,
SNCB, PARP2, MAD2L1BP, ABCC1, KRT80, FDX2, SPOCK1, PAX5, EBPL, SNX30, ANAPC16, INAVA, AL589765.1, EHMT2

Score weaker than -0.2, or not scored (285):
ABI2, AC005003.1, ADAM19, ADAM33, ADGRL1, AGFG2, AHCYL2, AIF1L, ANKFY1, ANKRD52, ANKS6, APC2, ARAP1, ARFGEF3, ARHGEF37, ARIH1, ARL8A, ASB16, ATP2B2, ATP8B2, BCAS3, BCL2L1, BEND4, BHLHE41, BTBD3,
BTRC, C5orf22, CABLES1, CBX6, CD248, CDH3, CDK4, CELF2, CELSR3, CEP15, CHL1, CHRDL1, CIC, CKAP2L, CLCN4, CLCNKB, CLMN, CMC1, CNIH4, COPS2, COPS7B, CPN1, CRTAP, CSNK2A1, CYFIP1,
DAGLA, DCANP1, DENND2B, DFFA, DGKI, DLG3, DLGAP2, DLGAP3, DNAJC18, DONSON, DPF2, DTNB, DVL3, DYRK2, E2F2, E2F7, EBP, EEF2K, EIF4E3, ELFN2, ENG, ENTPD5, EPB41L1, ERBB4, ERC1,
ERG28, ESRRA, FAF2, FAM167B, FAM53C, FBXL20, FBXO21, FGF1, FNDC3A, FOXE1, FSTL4, FZD4, FZD5, G6PC3, GABBR2, GADL1, GATA6, GDAP2, GINS2, GJA9, GJD2, GLG1, GLIS2, GMEB1, GNGT1,
GPR153, GRAP2, GRHPR, GRIN1, HELZ, HEYL, HIC2, HIF1AN, HIVEP3, HNF4A, HNRNPUL2, HRK, HYCC2, IGF2BP1, IGSF10, INAFM1, ISL2, ITGA9, ITPK1, ITSN1, JAKMIP3, KCNB1, KCNC3, KCND3, KCNH1,
KCNK10, KDM5C, KIAA0513, KIAA1958, KIF6, KLF3, KLHDC8A, LMX1B, LONRF3, LPP, LRP10, LRRC28, LRRC34, LRRC36, LUC7L, MAP1A, MBD5, MED14, METTL15, MIEF1, MMP24, MORN4, MRFAP1, MYO1A, MYO9A,
NAT10, NAV1, NECTIN4, NEURL4, NFIX, NHLRC1, NONO, NOVA2, NPAS3, NPFFR1, NRAS, NXF1, OTUD7B, PADI1, PARP16, PCDH1, PCNP, PCP4L1, PDCD6IP, PELI3, PEX5L, PGAP4, PGCKA1, PHF21A, PIGA,
PIP5KL1, PKIA, PLEC, PLXNA2, PLXNB1, POLR2F, PPARGC1B, PPP1R9B, PRKACA, PSMB5, PTPN14, PURB, QKI, RAB11FIP1, RAB21, RAB3C, RAD54L2, RASSF4, RBFOX2, RBM18, RBM23, RCOR1, RELA, RGP1, RHBDL3,
RNF19B, RNF24, ROR1, RP11-192H23.4, RPS6KA3, RSRC1, RTL5, SAMD1, SARM1, SCIN, SCMH1, SCNM1, SDC3, SDK2, SEC63, SEMA3G, SETD1B, SETD7, SH3PXD2A, SLC25A34, SLC8A2, SLCO3A1, SMG9, SOBP, SOX12,
SP1, SPATA6L, SPATS2, SPATS2L, SPRY3, SRGAP3, SSTR1, SSTR3, ST8SIA2, STK11, STK25, STK35, STRBP, SUGT1, SUPT3H, SYNGAP1, SYPL2, SYT2, TAL1, TCF4, TCHP, TLE3, TLR4, TNC, TNK2,
TOR1AIP1, TRPV4, TSKU, TTC39A, TTF2, TVP23C-CDRT4, TWIST1, TXNL1, UBE2F, UBE2G1, UBE2O, UBE2QL1, UNC13A, URB1, UTP25, UVRAG, VPS18, VPS36, WDR59, WHRN, WNT9B, ZBTB20, ZBTB7A, ZCCHC14, ZDHHC3,
ZDHHC9, ZFYVE27, ZHX3, ZMIZ1, ZNF280C, ZNF423, ZNF609, ZRANB3, ZSWIM5, ZZEF1
